# GPR183

Organism: Homo sapiens
Source: Enrichr library BioPlex 2017
Set type: proteins that physically interact with the named protein or belong to its complex
Resource: http://bioplex.hms.harvard.edu/

Genes (29):
AMIGO1, ARHGAP29, CWC22, EIF2B1, EIF2B2, EIF2B3, EIF2B4, EIF2B5, GPC1, GPC3, GPC4, GPC6, GRK6, ITPRIPL1, NID2, NRP1, NRXN3, ORMDL2, OSBPL8, SDC2, SDC4, SMDT1, STAG1, STAG2, TGFBR3,
TMED8, TMEFF1, TSHZ3, VAMP3
